Organism: Homo sapiens
Source: Enrichr library TISSUES Curated 2025 (part 1 of 2)
Set type: genes or proteins expressed in a tissue or cell type
Resource: https://tissues.jensenlab.org/Search

Genes (3929):
NR1D1, ZNF205, PIDD1, MAGED1, MSTO1, KRT7, CCDC184, KDELR2, SBNO1, USP24, EFNB1, PABPC4L, TXNRD2, LOC124905743, CCT5, SOX10, SCML2, SPG7, PRKDC, NUCB1, MED10, SLC3A2, FKBP1A, WDHD1, MASP1,
TMEM184C, FAM3B, EXOSC10, ZNF281, CTBP2, SUSD6, ZNF213, ECI1, ZNF117, ITGB6, TSEN2, RNF181, MED9, CBR4, DBNDD2, MUC15, STAP2, ANKRD44, FBXL8, DNAJA1, FYTTD1, LPCAT4, ABHD17C, ACSL4, CAPN6,
FPR3, KMT2D, CYB5D1, CLEC4M, RPS10, SEC13, ITGB8, GAPVD1, SIMC1, GRB2, MCMBP, FREM1, SP100, SLC7A8, PIR, CCDC47, IRAG1, MYL6, FETUB, PPP1R12C, KLF10, ENSA, LSM2, CEP128, TBC1D20,
UQCRH, CGGBP1, EBAG9, KAT14, GORAB, TMIGD2, MAGEA11, PRKD2, TMPRSS13, RPS24, CLNS1A, TGIF2, G3BP2, CXCL14, RPL35A, DDX17, GSTZ1, ZBTB44, SIRPA, TCEAL6, CD2BP2, BZW2, LCMT1, MAFB, RPS25,
PGAP2, SETD3, ECHS1, EXOC3L2, CYP11A1, SOS2, MYL12A, HBG1, ODR4, SLC16A4, GPATCH1, CYP4B1, PRDM16, ZNF629, ITPRID2, TMED4, PTPN14, PDLIM2, IL36B, CLDN7, ADAM15, VIM, GRPEL2, USP2, PSMD13,
LAMC3, KLHL5, EIF4EBP1, DCK, WIPI1, HIC2, PSMD12, LARP6, ANK3, MESD, FGF13, MMP7, NFIL3, PUS10, CHST3, PFN1, FGFR2, FIP1L1, VPS4B, DCAF10, AKAP9, ENTPD6, SAAL1, KDELR1, TXNRD1,
ETAA1, CLASP2, ATP4A, SULT1A1, FBXO33, KLHL27, CRISP3, PPIL3, METAP1, PRR19, NLE1, CEP97, CERCAM, ZNF703, PCDH12, FBN2, ATF4, GPHRA, DHDDS, WBP2, GPR183, ZNF556, TNRC18, SCNN1G, CLOCK,
HTRA4, ZNF692, ARGLU1, HS3ST5, ITGBL1, AK2, SEC61A1, TINAGL1, CMTM7, HACE1, NIPSNAP3B, ST3GAL3, EXTL3, EIF3B, PTGER3, ZNF235, TBC1D3I, SMIM29, POF1B, CYP4V2, B3GNT2, DNAJC11, NCOA1, ATP13A3, RNF13,
AHCYL1, TGFBR1, NKIRAS1, KMT5B, GTSE1, ARID5B, SPHK2, SCNN1A, PLSCR3, IL33R, ZNF655, FSD1, POU4F1, RPS6KA3, TFDP2, B3GNT3, POLDIP2, QRSL1, TOM1L1, FNBP1, KIF2C, SCARA3, TPI1, CERS2, CLEC1A,
SLC67A1, TMEM117, MROH1, GALNT18, ODAPH, SOCS4, DOP1B, FGF5, BOD1L1, PAIP2, SMU1, MTG1, ZSCAN32, HEMK1, HERC5, PGRMC1, AHNAK, ATG4B, CDON, TMEM132A, UBR5, SLC39A1, PPP1R16A, ACAP2, RAP1B,
IFI6, IGFBP2, EEF1G, COL6A1, MEFV, WIPI2, TRPC6, RBM26, FBL, LRRC1, CFAP73, TAAR1, PSMD6, COG4, COTL1, GJB3, ARF4, EPG5, CPNE2, PLEKHA8, ORC3, DAZAP1, RAG2, QSER1, MAP2K5,
SOX15, UBQLN4, PIGG, TMEM86B, RHOT2, FUCA2, TACSTD2, HOXB6, GUSB, ENAH, GNGT1, HAUS8, ISM2, GLTP, GMPS, MRPL30, RPS29, MYCBP, THOP1, PICALM, RAB12, PSG8, UBE3C, GOLPH3L, TSPAN14,
SHARPIN, VCAM1, FKBP4, PTGER2, FOXRED2, POLI, MECR, COBLL1, POLDIP3, RADX, SLC12A4, RAPGEF1, FPGT-TNNI3K, RAP2B, ZNF35, HOXA7, ZNF521, PRRC2C, COLEC12, SNX14, PSIP1, PRKRA, EIF4G1, CXCR2, LSM5,
CTNNB1, USP27X, ODF2L, TACR3, MYB, RIPPLY3, SARS1, AADACL3, SMOX, MTAP, CRAT, NLRP2, CREM, CKAP4, ZYX, OAT, CASS4, YIF1B, RNF44, TPGS1, SUDS3, CLPTM1L, CSTB, CRK, SLC26A2,
BLOC1S4, ZNRD2, PERP, FBXO31, NR1H3, TBXA2R, MORN3, NF1, ACTR6, CTBP1, VCAN, SLC2A4RG, ACSL3, BRCA2, GCM1, BAALC, SH3BP4, DNAJB6, MAPK7, CTDP1, XRCC6, ORMDL1, CDC34, SLC23A1, NSFL1C,
PEBP1, ENKD1, CEACAM19, ZNF354C, ZBTB6, PFKFB4, GPAA1, CYRIB, ZFPM1, ESAM, TAF6, ZNF84, SDCCAG8, RECQL4, ATOSB, SEPTIN6, UTP25, PPP1CA, FUBP3, RBM10, FBXO25, ILF2, TMBIM4, UEVLD, TLL2,
AP5S1, PUS3, MYCL, LNPEP, SLC27A1, CLTC, CCNB3, NPY4R2, SPTLC3, CHD7, DMD, FAXDC2, POGK, UCN, NOX3, SLC6A4, PHLDB2, TBC1D10B, PRRC2A, ICE2, GBA1, EZR, KCNH8, PARP6, GFUS,
PCSK2, PTGIR, ATG4C, LIPF, ARL8B, TDRD3, ZNF91, TRIM52, SLC20A2, GAR1, RBPJ, MAP2K6, ACAD8, CSF2RA, NT5C3A, DEDD, NPEPL1, ZNF740, IL6ST, SMARCB1, MFSD2A, RAB3GAP2, HSD11B2, RNF20, POLL,
NUSAP1, ITGAE, OVOL2, LNX1, MAGED2, CYFIP1, NBEAL2, STRBP, TPR, RPS28, CBR3, CEP250, DPP4, ACP3, SLX1A, SART3, ARMC10, GGA1, PCMTD2, FBN1, APLP2, CREBBP, DBF4, OCM, KIAA0586,
MIB1, SLC12A9, DUS4L, TMEM242, SYNE1, ARHGAP6, ZNF462, BIN2, DNAH1, RNF19A, SEL1L3, ESRP1, RNF113A, SCAP, OVOL1, DYSF, USP25, RAB34, PSMB2, SSH3, VPS16, TCF19, THEM6, ADI1, DCP2,
TMEM86A, FLVCR2, ADNP2, MT1X, TOPORS, CSH2, TIPRL, PDE12, TMEM100, GRIK3, SIRT7, CAMSAP1, BRCA1, PIP4K2C, TMT1A, NUMA1, PPP2R3B, PAPPA2, CCSAP, DHX29, ATG10, LRIG1, INO80E, AFTPH, IMP4,
ZBTB8A, PSMC2, PITX1, CCDC82, PSME4, IMPDH2, FRAS1, CDC73, SRSF3, FRMD3, POLR3B, SFTPD, PARN, EGFLAM, CBR1, HPGD, ELOB, LAMP2, HSP90AB1, SP140, TNIK, CASK, DCPS, GRAMD1C, PSMB6,
PTBP3, BUB1B, SDC4, POMGNT1, SNX13, SCARF1, KRT23, ZNF48, SCAMP3, RRAD, REPS1, CDK4, REXO2, PRKD3, RGMB, RSBN1L, TFR2, PRKAG2, NYNRIN, ATP6V0A2, CCAR1, FLNB, ANKRD33, CPAMD8, UBE2Q2,
IGFBP6, PAPOLA, TBC1D23, ALPP, ZXDA, HIF3A, AARS1, PPM1F, ZBTB1, SCARB2, LYPLAL1, SLC9A8, CFDP1, VPS13D, ADAMTS18, S100P, SLC15A3, ADNP, RELL1, NMI, CENPT, PPP6C, SAMHD1, MBD5, STON1,
TCF15, USP9X, SLC27A2, RAPGEF2, TIMM17B, RACGAP1, LIMD2, SRPRB, COBL, UPK3B, ZSCAN4, ZNF765, SLC25A3, DEPDC1, ARHGEF15, CRABP2, CCP110, TRMT61A, ZNFX1, ACTR3B, HNRNPC, HOOK1, GTF3C3, UBE2H, PSG9,
GALNT10, MECP2, CRBN, RSL1D1, TCP11L1, SIX4, ABI1, DDX52, ALG3, RPS13, COL1A2, EIF2S1, CEND1, SH2D3C, FCN3, RAB11FIP1, RFT1, SPX, RNASEL, CEBPB, FADD, CLIC5, PLEKHH2, CA4, NIPBL,
HSPA8, FZD6, KCNN4, CHTF8, VPS13A, CCL13, FAM162A, ARL2, FNDC3A, TOPBP1, STIM1, PARP1, ORC6, CLN5, ZNF569, MLF2, TBC1D1, UBE2N, MAGEL2, MAD2L2, RAB17, ZNF134, NLRP2B, PSMA3, EHHADH,
ACYP1, FOXN2, POLR2C, ASB1, CPLANE1, MAP4, SFXN4, KIF15, MIGA1, SLC25A37, GJB1, LATS1, PRPF38A, GAPDH, NDUFA5, PRMT6, URM1, ASPN, TRIM11, SUPT6H, HERC1, PLAC8, XPC, PKP3, BRAF,
TMUB1, ACADVL, FGFR1, EMCN, RPS6, PFKFB3, MRC1, SETX, NR3C1, RBM15, RAB29, FYCO1, ICA1L, RAB1B, MAFK, TSPAN9, OTOGL, NUP133, TERF2IP, HNRNPAB, PGM2L1, TMEM45A, NES, LGALSL, EMB,
KRI1, NSUN4, CEBPG, ACTL6A, COL5A2, GPATCH2L, DMTF1, DDR1, KDM2A, TMEM168, SACK1D, KANK2, ELMO2, EPCAM, TCEA1, MVD, BRD7, CRACR2B, RPN2, NOL11, HPSE, PRLR, ENOSF1, ZNF350, NUDT21,
SCAF8, RNF31, CREB1, RGS2, MAEA, HROB, FARP1, SLC35E3, SELE, STX4, PRRG4, SLC5A6, ADAMTS9, AMMECR1, ZNF621, TRMU, ZNF114, FNTA, WASHC3, PUM2, CNBP, FDX1, PAGE4, PDCD6, GNA12,
ASCC1, SLC52A1, LRRC8D, BAIAP2L1, ZNF256, ABI2, CYBRD1, INTS5, ANXA8L1, TRPM7, APEX1, COX7A2L, EYA2, NMRK1, TMEM40, STARD9, HYCC1, PTGFR, NUDT15, GHRL, OLR1, SSBP3, GOLPH3, TUT7, PEMT,
IL2, BRF2, CNOT1, GAN, POLR1G, PSMA4, GIMAP4, PHF1, FREM2, LIMA1, SLC31A2, AOC1, BRIP1, EPS8L2, GLMP, AOC3, GMPPB, PTPRD, CCDC186, ASMTL, CARHSP1, SULT2B1, TWIST1, SRP54, CHTOP,
EDA2R, CREB5, DDB2, PLEKHA7, GJA4, SUSD4, FLT1, S100A11, TLR4, ZDHHC24, NECAP2, CYP4F12, HIGD1A, H2AX, LGALS14, RDH11, TBL2, STAU1, ZKSCAN4, NDUFAB1, ZNF607, TGFBR2, CIAO2B, HSD3B1, CCDC93,
NFKBIZ, ZYG11B, ADGRG1, TERT, NAA40, KCNJ8, KDM3A, CNTN2, ADCY4, STARD8, TRIML2, ST3GAL5, PPP2R3C, NPC1, HPS5, BLVRA, FGD6, PHF8, INTS3, HSPA4, HOXB4, VIRMA, LTBP4, DNASE1, SLC35B2,
CREBZF, ANKRD9, BMF, EEF1D, DMXL1, TFG, SMOC2, SLC6A6, TMEM106B, EPRS1, DAB2, IRF1, SLC9A7, P4HA3, MXRA5, EGFL7, TRPS1, SLC19A1, SNX12, SLC19A2, RNF170, PPP3CA, MYADML2, EDARADD, HERPUD1,
TFPI2, BID, PHC3, ZNF585B, CWF19L1, KDM4A, IDH3G, GH2, TMEFF2, IGFBP5, CLXN, RPL9, ADRA1D, VIT, KDM7A, RIMS4, GALC, ATP6V0E1, KANSL2, OXSM, COL5A1, WBP11, DQX1, NRSN2, YEATS2,
CNTLN, HMGCS1, ARHGEF17, FOXK2, PHF6, ZNF266, FCRLB, COL4A1, TXLNG, AIMP2, SERAC1, GRID1, PPIG, RBX1, RNPEP, PDXDC1, RPS9, CTTN, B3GALT1, GBP1, RNF138, RIN3, SGCD, EPOR, ZG16B,
SLC25A32, MTCL2, AP2M1, PDE4D, IRF6, FBLIM1, CAPN15, CRNKL1, SSR4, TAC4, BCL6B, DYNC1H1, SLC35D2, TUFT1, CEP135, MS4A8, VPS33B, MED6, PALLD, DHX58, NKD2, CNPY4, NUP58, ZNF292, CREB3L2,
CCNB1, TTC3, C1QTNF3, MPHOSPH8, PLCB2, SLC2A11, LMBRD1, EYA1, MYEF2, AJUBA, SULT1A3, SLC30A5, NOTUM, TMEM182, APH1B, DNAJA2, CNN2, AGFG1, UBE2W, RPS21, TMEM258, ZC3H8, PWWP3A, ZBTB10, ARMC6,
NOTCH2NLB, PCK2, SRSF10, P2RY1, SLC36A1, PGC, P2RY2, ZNF335, PLK3, KCND1, STX11, COPS6, DNMT3L, NHP2, AP1M2, YRDC, FOXJ2, ZNF415, PDF, WDR33, CTDSP1, RNASE6, SMAD1, PLAUR, MINDY1,
YME1L1, HSPB1, NAGA, HOXB8, NOG, TMED3, HSPA12B, CDCA7, TWF2, MYO9B, UFSP2, SYDE1, ZNF3, POLR2F, FAU, ACKR3, HAPLN1, TAF9, NAB2, TNFRSF11B, PTPN11, PCID2, LUC7L, JUP, CYP19A1,
ARID3A, B3GAT3, SEC16A, APOL1, CRYBA2, RAD52, ILK, RBBP6, FMR1, GOLGA4, NTHL1, MEIS1, ARIH2, FRS2, VPS18, JKAMP, INSYN1, SLC52A2, MORN4, PSMD14, SERPINB9, PYDC1, P2RY13, DDHD2, HTR1B,
POLR2K, ZDHHC20, SAP30BP, QSOX1, MORC3, LIN7C, YTHDF2, ADD2, SLURP1, LGALS13, MAT2B, FANCD2, COPS5, ATG16L1, PPP4R3B, FKBP5, PRPF38B, AKAP11, SCRN2, WTAP, NMNAT1, CD63, FCGRT, MOB1A, TIMELESS,
ANXA2, ALG2, RPL6, SH3BP5, ARID1A, GDF5, PMEL, NCKIPSD, TRAF3IP2, IGBP1, PPCS, KLF4, ZFC3H1, PITX2, SENP5, CENPX, GULP1, TYMS, TMBIM6, SAR1B, ATF7IP, IDH3B, ZC3H4, ASF1A, COMT,
COPE, ADHFE1, SPRR1B, CIRBP, NMUR2, EIF5AL1, EMSY, PIGH, SNX17, TSKU, CMTR2, PNN, RAI14, MMP12, PRRT2, POLD3, TIMP3, NCBP1, KIF1B, POP7, KRT18, RDH13, ZCCHC8, SYNGAP1, LRFN1,
ACOXL, FRMD6, EPHB3, RBM34, GPANK1, EFHD1, ZNF572, ZNF608, GSTA3, MFSD8, CENPN, PCLO, FBXW5, TTC21B, PKN2, RGS19, RPS2, ACBD4, WWC1, UTP15, SUFU, CTSS, BCAM, CYRIA, PLEKHF1,
CCR7, PLIN3, PLEKHH1, ZBTB18, RAB1A, NCOA4, LPCAT2, ABCA12, HSPA1B, PSG6, WNT2, PYCR1, CALHM5, SLC38A9, ALDH4A1, PALM3, ESRRG, EPN2, CRYZ, MRPS35, ALPK1, CCDC107, PPTC7, LIMK2, MOSPD1,
NLRP4, EPHX3, MOGAT2, PPAN-P2RY11, GOLGA2, ST3GAL1, DLX5, QTMAN, COPG1, DPH7, MYBBP1A, IER3, RPL30, CLDN14, FIBP, GLMN, ZSCAN23, CANX, VCP, TSC22D3, ZNF559, KHDC3L, MRRF, DDC, TIMP2,
CPOX, FOXK1, TP53, CDC5L, CAAP1, YAF2, LIN28A, RCAN3, GUCD1, SMAD4, TGFBR3, PSMD1, MORF4L2, ANXA2R, POLE4, GPRC5C, BCAT2, DNAJB14, PAQR8, RPS3, TRHR, CDC42EP2, ZNF500, HP1BP3, ZNF22,
KCTD21, STOX1, NRXN3, B4GALT1, GMEB1, HSD17B1, GDI2, CDK5RAP3, CNNM4, UBR1, UBQLN2, MYH9, RAB18, NCOA5, RNF111, CDC14A, RASSF9, MYPN, AKR1B1, MRPL37, POLM, GJA9, DNAJB11, PSME2, TEX46,
DPCD, KRT19, SMAD7, ZMYM4, CYB5R3, GMPPA, DENND1A, GABARAPL1, SASH1, S1PR1, CYP7A1, SLC25A24, TCF12, ZNF830, FEM1C, GJA5, ARF3, TENM4, EIF4E, ATOSA, OTOF, WWTR1, SERINC3, DHX38, C1QBP,
LRPPRC, GIMAP5, ESM1, TSC2, EMP1, PHLPP2, CALM2, KCNJ11, PHOX2A, PELP1, ISL2, NEK3, HS2ST1, MAPK14, TTC5, CCDC91, EPS15, ZBTB17, LEP, FGGY, MSANTD4, MED17, SLC49A4, NFE2L3, SMARCA5,
TMLHE, THOC5, CGB5, POLR2H, CXCL9, NDUFS2, MNS1, TOP2B, PKHD1, ARHGAP26, SLC7A4, NCBP2, USP15, DLL4, PEG3, SAMM50, LTV1, GNB2, DNPEP, LAD1, RPS7, EOGT, CPQ, ACSS1, ATP5F1C,
CTBS, HEATR5A, TM2D3, TBC1D4, ERI2, ZNF625, RANBP3, PPIH, TUBD1, PTGES2, RPS15A, PWWP2B, PABIR2, EIF2AK2, CCL11, ITGB1, CLSPN, SON, CDK7, ENOPH1, WT1, CGN, GPR87, DEPDC5, NHERF1,
TMEM41A, NAAA, BAG3, HECTD4, MLST8, ATAD1, OBI1, U2AF1, FOXO1, ABTB2, FAR2, ADAM10, DEFB4B, HDDC2, CSNK1G3, TRERF1, FASTKD3, PTPN9, STARD7, COMMD10, PPP4C, DLX2, ITGB3BP, PPY, HAAO,
DNAJC7, MCM6, ARHGAP12, ERMARD, CSTF2, SSBP1, PTPN3, RAB21, SH3GLB1, MPPE1, MKLN1, ZNF772, ITGA5, MYO9A, DPP3, COX4I1, IRX4, MXD1, UBE2D3, ARHGEF12, DIP2A, SLC1A1, CMKLR2, KYAT3, ANKRD17,
AFF1, KIF11, BNIPL, BCL7B, PTBP1, MTMR10, MFSD2B, BUB3, CORO6, G2E3, CSTF3, CMA1, CEP170, CSF1, ACER2, ERCC3, TMED5, IPO13, ABHD10, LAMA5, PDPK1, KCTD2, PSAT1, PLCB1, CALHM4,
MED13L, FOXF1, ANGPT2, KAT6A, PRR16, SLC13A3, POLR2J2, PHACTR2, AFAP1L2, PSME3, BBS12, ZNF85, CDC23, RND3, CSNK1E, RNF135, PSMA5, GTF2H5, MARCKSL1, BRAT1, TCEAL1, TRPC4, GMNN, AP3S1, GIGYF1,
ADRM1, CISH, SERBP1, MANEA, TRIM25, SLC1A4, IDO1, PPP2R5C, BCL11A, HTR2C, RBM3, YWHAE, MFF, PLXNA3, HYPK, EIF4G3, UBASH3A, THAP4, DKK1, MKNK1, ITCH, RHOD, B4GALT7, ACVR1B, ATG2B,
NXF1, FN1, FRZB, CDIPT, PPP6R3, SUMF1, MYNN, PDLIM1, GALNS, PDPR, ATAD5, PDIA6, TRAM2, PGK1, RNF216, PEX14, TLN1, IARS2, CCN6, MYL9, CYP1A1, SUN2, EIF2S2, SLC39A3, PHF21A,
ACTN4, RMP64, SOX11, DUSP9, CENPF, RO60, PCNX2, SMARCAD1, MAPKAPK5, KCNMA1, CSH1, RIC3, MPC1, TNFRSF12A, AGAP1, ALDH3B2, KLF7, ADAMTSL4, SINHCAF, PHKG2, MYO1A, OXGR1, ATG9A, CEP85, KCNQ5,
ARHGAP17, SNX4, DAXX, PREX2, GARS1, FAM120A, KMT2B, RAD51, EVI5L, VWA2, SMAD2, INSR, KLHL29, RANBP9, ERGIC3, MBLAC2, SSX1, TTC23, CYB561A3, PRPH2, RSRP1, TMEM87A, SPINT1, ZNF346, KAT8,
ELP5, MOCS1, PRKG1, ZBTB2, COQ8B, EFCAB14, ATP6V1D, NOX4, CERS4, CNOT7, PRTFDC1, THPO, INTS14, DAAM1, KIT, CASP5, RPL7A, ENDOU, RBM6, IFRD2, DHRS4, RPRD1A, CORO2A, TMEM109, WFDC1,
ABCG2, ERCC6L2, CALCR, CAND2, EPC1, ABI3BP, NAGK, AFF4, FIBIN, BRWD1, SIDT2, GYG1, ADA, RPS6KB1, ALAS2, GLT8D1, SALL2, BET1, FAM47E-STBD1, SP7, ARHGEF3, EIF4A3, TIRAP, EDC3, TMEM88,
NCK2, APOL5, EXOSC2, TLR3, MEOX2, EMC8, CXXC1, KCTD12, LSM14A, NGRN, TMEM115, PUM1, ID1, SLC7A7, TCEAL4, POU1F1, STARD3, POTEF, ZSCAN22, BMPR1A, NR2C2AP, EME1, SENP1, PRKD1, OLAH,
PLRG1, KIF5B, POLR2J, USP42, PTPRC, VWF, HOOK2, CLMN, KANSL1, MASTL, SDC1, SAYSD1, PPP6R2, ATG5, DDAH2, CRYBG1, NFATC3, ECE1, HNRNPUL1, MSI2, MED23, LRP8, MYO19, SRSF7, USP14,
ZNF544, MMP16, G3BP1, MRFAP1L1, TES, MNX1, FAM171B, ANTXR1, DLX1, CCDC136, ADSS1, NSD3, ENTPD1, CNKSR1, CHCHD1, ZNF777, TOX4, XAF1, MANSC1, NOD1, TRIM45, SNF8, AGTR2, SDC2, MSH6,
DPM1, ZNF551, NUP107, SCIN, FAM120B, RAB13, SMPDL3A, PYGL, SRSF2, PARD6G, AGO1, ARHGAP45, PRR11, FSTL1, TOR1AIP1, CALM1, MCM5, RBM7, ZDHHC13, POLE3, DDX18, FJX1, ABCB9, SPRY4, AP1S1,
INMT, PAIP1, SLC19A3, MPG, TMEM33, RPL14, RSBN1, DEFB4A, DRC9, ATAD3B, PKIB, PLPP3, KDM4D, PTPRA, COPS2, TRIM16, NOC2L, UBE2K, ANAPC1, CHD4, EGFL6, TAOK1, XCL2, NID1, PPP4R1,
PNMA2, DLAT, CCDC97, EMC1, PCYOX1, ZFAT, CAPN2, HNRNPM, BEX4, DDX56, GSTO1, SEC16B, PDGFRA, TRUB2, ADGRA2, ARMCX4, PPP2R1A, COL14A1, ATG7, SHISA5, RPL8, UNC50, UCP2, ZNF395, PROX1,
MYH7B, SOCS3, KLC3, GPBAR1, SPAG9, SOS1, LACTB, ALAD, EBF2, DACT1, SH3PXD2A, SAE1, IWS1, ABHD17A, TRIM62, BMP4, CD163L1, ST3GAL6, SCAF11, QARS1, PJA1, COL6A2, LUM, CSHL1, TPST2,
CCND3, TLR9, CDC37, RBBP8NL, TMEM25, RFC2, APOL6, FAM20A, NDUFAF1, NDN, ADGRE5, SDR39U1, ARPP19, FBXO9, ZNF8, MEN1, SLC30A2, CPPED1, FCGR3B, SERGEF, TMA16, HMGB2, RADIL, MYH14, HOMER2,
SPDL1, NDE1, ZBTB41, APOL3, ELOF1, GCSH, CTCF, MAD1L1, FAM174B, SLC25A23, HMGXB3, AKAP12, RPS27A, SLC5A3, PHLPP1, NLGN1, PLIN4, LRRC32, TLR7, LSR, SIGLEC6, NDST1, MAGT1, ARHGAP35, MLLT10,
TWF1, FLT4, SPON1, TTC8, HM13, PHLDB1, KDF1, NUFIP2, FSIP2, HSH2D, LMBR1, NKD1, WNT10B, SLC26A11, TTC1, MCM7, OSCP1, TREML2, ZNF514, TMEM144, DDTL, EDEM2, RPS4Y1, TPD52L2, MPV17L2,
DHCR24, LIFR, RSF1, PGM1, RINT1, ATP11C, SEMA7A, GGTLC2, IFT43, RPL22, EIF3C, STK17A, MAN2B1, LSG1, TBX2, DERL3, ZNF12, GNMT, FBXO3, FASTKD2, TMCO1, COL5A3, SLC4A1AP, SCN1B, RNF146,
PHF3, TECPR1, ATP1A2, HIF1A, TTC14, PTP4A2, PITRM1, INSL4, ZBTB21, ZBTB12, OC90, SPINT2, ITPKC, RCAN2, OGFOD1, CHMP6, PSMD2, APPL1, GPATCH2, LILRB4, TLR8, KLHL31, RHOQ, SP6, VPS8,
BMAL2, CSNK1D, CSRP2, FKBP2, TGIF1, CCNB1IP1, ACOT2, ALG6, MSN, USP30, NRF1, SQSTM1, LAMB4, ELL, IL1R1, TLR6, COL4A2, NUDT5, KIF22, TNFAIP2, AMFR, MYSM1, LAMTOR5, ASXL2, BRMS1L,
GLYR1, FGF22, STRIP1, OSBPL6, MS4A7, ALG13, MRPL13, EIF3D, SMARCA4, TAF1A, ZNF691, RBM23, SLC35C1, THBS1, GLYAT, TCL1B, ZNF565, KLF6, TTLL12, KRTAP1-5, ENO1, RIMS3, PTAFR, RNF19B, NDUFAF7

Set: EMBRYONIC STRUCTURE
